Gene list: SNG-M
Species: Homo sapiens
Database: Harmonizome dataset Sanger Dependency Map Cancer Cell Line Proteomics
Link: https://cellmodelpassports.sanger.ac.uk/passports/SIDM00373
Set type: cell line
Association: gene-cell line associations by differential expression of genes across cell lines
Measurement: protein expression by mass spectrometry

Higher abundance (97):
ACADS, ACOT13, ACOT9, ACSL4, AFG2A, AHRR, ANKRD54, APOL2, APP, BCAT2, C17orf75, C1QBP, C5orf24, CCDC134, CCDC81, CENPF, CHCHD6, CHTOP, COPS7B, CRYZ, CYB5A, DDX60, DNAJB11, FABP7, FAS,
FDXR, FRA10AC1, FSTL1, GCAT, GDF15, GFER, GLS, GLUL, GNA13, GNB1, GNG5, HAT1, HMGN4, HSD17B8, HSP90B1, IGFBP7, IRF2BP2, KIF22, LACTB2, LIN54, LNPEP, LOC105374084, LRRFIP1, LRWD1, LYSMD2,
MAP4K4, MIR3179-1, MOCS2, MRPS10, MSK32, MT-ATP8, MZT1, NCOR1, NFAT5, NUP35, NYX, P4HTM, PDLIM2, PIGG, PLCD1, POMK, PON2, PPA2, PPME1, PRDX3, PRPF39, PSMD10, PTBP3, PVR, PYCR1,
RAB35, RAB9A, RABGGTB, RANBP9, RBMS2, RFX5, RNASET2, RRM2, SLC29A2, SLC38A1, SLC6A16, SLC9D1, SNRNP27, SOD2, SPOUT1, SUN5, SYVN1, TINAGL1, TNFRSF10B, TNPO3, TRAM1, UBXN4

Lower abundance (100):
- ACTL6A (actin like 6A)
- AFAP1L2 (actin filament associated protein 1 like 2)
- AFF4 (ALF transcription elongation factor 4)
- AP3M1 (adaptor related protein complex 3 subunit mu 1)
- ARFGAP1 (ARF GTPase activating protein 1)
- ARHGAP30 (Rho GTPase activating protein 30)
- AURKB (aurora kinase B)
- BPTF (bromodomain PHD finger transcription factor)
- BZW2 (basic leucine zipper and W2 domains 2)
- CHAF1B (chromatin assembly factor 1 subunit B)
- CHD4 (chromodomain helicase DNA binding protein 4)
- CLPX (caseinolytic mitochondrial matrix peptidase chaperone subunit X)
- CMC1 (C-X9-C motif containing 1)
- CPSF1 (cleavage and polyadenylation specific factor 1)
- CPSF2 (cleavage and polyadenylation specific factor 2)
- CPSF3 (cleavage and polyadenylation specific factor 3)
- CREB1 (cAMP responsive element binding protein 1)
- CTR9 (CTR9 component of Paf1/RNA polymerase II complex)
- DERA (deoxyribose-phosphate aldolase)
- DHX36 (DEAH-box helicase 36)
- EHMT1 (euchromatic histone lysine methyltransferase 1)
- GBA1 (glucosylceramidase beta 1)
- GGA1 (golgi associated, gamma adaptin ear containing, ARF binding protein 1)
- GINS4 (GINS complex subunit 4)
- GMEB2 (glucocorticoid modulatory element binding protein 2)
- GRK6 (G protein-coupled receptor kinase 6)
- HDAC1 (histone deacetylase 1)
- HIGD2A (HIG1 hypoxia inducible domain family member 2A)
- HSCB (HscB mitochondrial iron-sulfur cluster cochaperone)
- IGFBPL1 (insulin like growth factor binding protein like 1)
- INTS7 (integrator complex subunit 7)
- IRF2BPL (interferon regulatory factor 2 binding protein like)
- ISCA1 (iron-sulfur cluster assembly 1)
- KDM1A (lysine demethylase 1A)
- KLC4 (kinesin light chain 4)
- LOC101929355
- MAGED2 (MAGE family member D2)
- MAP2K2 (mitogen-activated protein kinase kinase 2)
- MAP7D1 (MAP7 domain containing 1)
- MBNL1 (muscleblind like splicing regulator 1)
- MCM2 (minichromosome maintenance complex component 2)
- MCM3 (minichromosome maintenance complex component 3)
- MCM5 (minichromosome maintenance complex component 5)
- MCM6 (minichromosome maintenance complex component 6)
- MCM7 (minichromosome maintenance complex component 7)
- METTL16 (methyltransferase 16, RNA N6-adenosine)
- MRPL3 (mitochondrial ribosomal protein L3)
- MTA2 (metastasis associated 1 family member 2)
- MYO9B (myosin IXB)
- NAA30 (N-alpha-acetyltransferase 30, NatC catalytic subunit)
- NIT2 (nitrilase family member 2)
- NME7 (NME/NM23 family member 7)
- NOMO1 (NODAL modulator 1)
- OLFM4 (olfactomedin 4)
- PHF23 (PHD finger protein 23)
- PIM1 (Pim-1 proto-oncogene, serine/threonine kinase)
- PLCG1 (phospholipase C gamma 1)
- POLE3 (DNA polymerase epsilon 3, accessory subunit)
- POLR2A (RNA polymerase II subunit A)
- POLR2B (RNA polymerase II subunit B)
- POLR2F (RNA polymerase II, I and III subunit F)
- POLR2I (RNA polymerase II subunit I)
- PRP4K (pre-mRNA processing factor kinase PRP4K)
- PRPSAP2 (phosphoribosyl pyrophosphate synthetase associated protein 2)
- RABGGTA (Rab geranylgeranyltransferase subunit alpha)
- RAD50 (RAD50 double strand break repair protein)
- RBBP6 (RB binding protein 6, ubiquitin ligase)
- RBM3 (RNA binding motif protein 3)
- RBM6 (RNA binding motif protein 6)
- RPL15P19 (RPL15 pseudogene 19)
- RSRC2 (arginine and serine rich coiled-coil 2)
- RUFY1 (RUN and FYVE domain containing 1)
- SCARF2 (scavenger receptor class F member 2)
- SMARCA4 (SWI/SNF related BAF chromatin remodeling complex subunit ATPase 4)
- SMARCC2 (SWI/SNF related BAF chromatin remodeling complex subunit C2)
- SMYD3 (SET and MYND domain containing 3)
- SPATA20 (spermatogenesis associated 20)
- SREK1 (splicing regulatory glutamic acid and lysine rich protein 1)
- STX18 (syntaxin 18)
- SUFU (SUFU negative regulator of hedgehog signaling)
- SURF1 (SURF1 cytochrome c oxidase assembly factor)
- SYNM (synemin)
- TAF6 (TATA-box binding protein associated factor 6)
- TEX2 (testis expressed 2)
- THOC5 (THO complex subunit 5)
- THUMPD3 (THUMP domain 3 tRNA guanosine methyltransferase)
- TMEM238 (transmembrane protein 238)
- TNIP1 (TNFAIP3 interacting protein 1)
- TNS3 (tensin 3)
- TOX4 (TOX high mobility group box family member 4)
- TPX2 (TPX2 microtubule nucleation factor)
- TRMT6 (tRNA methyltransferase 6 non-catalytic subunit)
- UBE2A (ubiquitin conjugating enzyme E2 A)
- UBE2G2 (ubiquitin conjugating enzyme E2 G2)
- VRK1 (VRK serine/threonine kinase 1)
- XAB2 (XPA binding protein 2)
- YIPF4 (Yip1 domain family member 4)
- ZC3H11A (zinc finger CCCH-type containing 11A)
- ZC3HAV1L (ZC3HAV1 like)
- ZSWIM8 (zinc finger SWIM-type containing 8)
